Organism: Homo sapiens
Source: ChEA3 tissue library, prostate
Content: genes co-expressed with the factor in samples of this tissue

Co-expressed genes (300):
AL023806.1, CYB5R4, KYNU, STK33, KLRD1, GADL1, TEX9, ERVW-1, SLC14A2, FGF13, ALG11, MYORG, CCDC122, C4BPB, ZNF670-ZNF695, CCDC125, PCDHA4, KCNE4, WTIP, RPAP2, CLN5, RP11-455G16.1, B4GALNT2, AKR1B15, FAM241A,
NOPCHAP1, ATXN3, TMEM45A, TPH2, ZSCAN30, TOGARAM2, RP11-153M7.3, ZC3H11D, MIPOL1, C12orf76, ATP10B, WDPCP, FSIP2, CAPS2, ACOT11, PPP2R2B, OLA1P3, RP11-10O17.1, INTU, FRK, CYB5R5, HELB, ANKLE1, MTRFR, RP11-307A17.2,
LINC02898, DPY19L2P2, TMEM212, ATP9B, ASB3, AC008072.1, SULT1B1, KIAA2012, ZNF445, HTN1, KCNV1, HTN3, ABCA9, KIR3DX1, INO80C, RP11-308D16.2, SLFN12L, TCAF2, ZNF37BP, EYS, TTC7B, MCF2L2, ORC4, MYLK3, ODF2L,
GSG1, NEDD4, ZNF562, PARP15, FAM228B, PDE6A, BLOC1S6, KPNA5, HLA-DQA1, MTO1, ADAM32, WHAMMP3, ARL10, SLC27A5, SLC35E3, CCDC30, NIBAN3, KIAA1328, TMEM182, REL, SMAD2, RP5-1000K24.2, ZNF793, RPS6KA5, TBC1D8B,
DYNAP, DCDC1, FAM221A, ZNF493, KCNJ5, DDHD1, KLF8, ZNF471, C8orf34, GLIPR1L2, SPEF2, KLHL33, HLA-L, ADAMTSL3, ZNF200, NXNL2, SHC4, CRYBB2P1, ZNF470, MAB21L3, SLC9A4, CSMD3, SFT2D2, PLEKHA5, MGAT4C,
ZNF333, WHAMMP2, ASTN2, XKR9, ACSM2A, SCART1, PEAK1, SHISA9, ZNF26, HERC2P8, CTD-2554C21.2, GALR1, ALPK1, ACBD7, APOL4, TCTN1, ZNF891, HTRA4, ZNF506, ITK, HYKK, HERC2P5, CDH8, SRD5A1, EPPIN,
SMG1P7, FAM227A, CFAP54, LRRC57, ZDHHC15, CFLAR, MBD5, C4orf36, TMC2, CEP43, SPATA6L, UGGT2, EFHC1, CHST12, RILPL2, MED9, CACNA1A, ABCC9, GYG2P1, BEST3, CDKL5, EFCAB6, TSPAN10, SHPRH, UNC80,
ZNF347, KLHL6, KCNJ6, CCDC148, CNKSR3, RABGAP1L, ASPA, POU5F2, RP11-9J18.1, HHLA1, ZNF850, ABCA6, CYSLTR1, L2HGDH, ZNF233, MORC4, LCLAT1, ZFP14, RP11-646I6.3, MAGI2, ZNF280D, RP11-484L7.2, LDHAL6CP, MACROD2, GTF2IRD2,
AC073333.1, CMSS1, REV3L, OPHN1, NPAP1, CCDC144A, IGFL4, PPP5D1P, FBXL2, ZNF382, CACNG8, RP11-47I22.4, CCDC169, TIGD1, CACNB4, RP11-124L9.2, KATNAL2, RP11-749H20.3, GNRHR2, SSTR2, RBM28, AC109486.1, MCFD2, ZNF667, RP11-402K9.1,
XKR4, ZNF37A, PPIP5K2, GPR82, ZNF665, TESPA1, PRDM7, ANKS4B, RAD51D, CECR7, TFPI, HINFP, SEPTIN7P2, AMN1, GABPB2, ZNF383, BCAS3, ANKRD36BP2, AGO3, CATSPER2, OR7E94P, TVP23C, ABRAXAS1, ABHD12B, GOLGA2P5,
OR11A1, PGM5P2, FAM47E, CA5A, ZNF439, C5AR2, ZNF675, CA5B, SHANK1, CCDC90B, ZBTB8B, ZNF431, ZNF19, AP4S1, POLR2J2, DRC8, TBCK, GPALPP1, PUS7L, SPN, USP49, AC079753.4, CATSPERG, XAF1, HOOK3,
ARHGAP15, SPATA31G1, MPV17L, CEP112, CTC-281F24.3, UTS2B, NPIPB4, AC009060.1, ADCY2, CSPG4P12, ACSM2B, NBPF9, LTO1, RP1L1, TSSC2, C2CD3, ZNF440, ZNF713, CTD-2311M21.2, DNAL1, FCRL5, ARHGAP22, GOLGA8R, FBXO15, ADGRE2

Transcription factor: ZNF519 (zinc finger protein 519)
